Organism: Mus musculus
Source: Rat Genome Database disease ontology annotations
Evidence codes: IAGP association of genotype and phenotype; ISO sequence orthology

Genes annotated directly (2):
- Kcnq2 (potassium voltage-gated channel, subfamily Q, member 2): IAGP from MouseDO; ISO from OMIM; ISO from ClinVar PMID:10482260
- Il6st (interleukin 6 signal transducer): ISO from ClinVar PMID:25741868

Disease: developmental and epileptic encephalopathy 7
A developmental and epileptic encephalopathy characterized by infantile onset of refractory seizures, delayed neurological development, and persistent neurologic abnormalities that has material basis in heterozygous mutation in the KCNQ2 gene on chromosome 20q13.
Identifier: DOID:0080462
Synonyms: DEE7; early infantile epileptic encephalopathy 7; EIEE7; KCNQ2-related epileptic encephalopathy; KCNQ2-related neonatal epileptic encephalopathy
Parent terms: is a early infantile epileptic encephalopathy; is a autosomal dominant disease; is a developmental and epileptic encephalopathy
